abnormal posture
Mus musculus, Mouse Genome Informatics, Mammalian Phenotype annotations of single-gene genotypes

atypical intentionally or habitually assumed position of the limbs or carriage of the body

Identifier: MP:0001504
Parent terms: is a abnormal motor capabilities/coordination/movement
Child terms with annotated genes: hunched posture (97); limp posture (7); trunk curl (48); abnormal limb posture (32); abnormal resting posture (9); titubation (1)

Genes whose perturbation gives this phenotype (103):
- Abcd2 (ATP-binding cassette, sub-family D member 2): Abcd2<tm1Apuj>/Abcd2<tm1Apuj> PMID:16223892
- Ache (acetylcholinesterase): Ache<tm1Loc>/Ache<tm1Loc> PMID:10869390; Ache<tm4Pata>/Ache<tm4Pata> PMID:19357277
- Ank (progressive ankylosis): Ank<ank>/Ank<ank> PMID:7276519
- Atp2b2 (ATPase, Ca++ transporting, plasma membrane 2): Atp2b2<jog>/Atp2b2<jog> PMID:16880690
- Bmal1 (basic helix-loop-helix ARNT like 1): Bmal1<tm1Bra>/Bmal1<tm1Bra> PMID:15739187
- Cacna1a (calcium channel, voltage-dependent, P/Q type, alpha 1A subunit): Cacna1a<tm3Maag>/Cacna1a<tm3Maag> PMID:19104150; Cacna1a<tm1Maag>/Cacna1a<tm1Maag> PMID:19104150; Cacna1a<tg>/Cacna1a<tg> PMID:13950100
- Cacnb1 (calcium channel, voltage-dependent, beta 1 subunit): Cacnb1<tm1Rgg>/Cacnb1<tm1Rgg> PMID:8943043
- Cacnb4 (calcium channel, voltage-dependent, beta 4 subunit): Cacnb4<lh>/Cacnb4<lh> PMID:12223573
- Camta1 (calmodulin binding transcription activator 1): Camta1<tm1.2Eno>/Camta1<tm1.2Eno> PMID:25049392
- Caprin1 (cell cycle associated protein 1): Caprin1<tm1Mtok>/Caprin1<tm1Mtok> PMID:20861386
- Casr (calcium-sensing receptor): Casr<tm1Ces>/Casr<tm1Ces> PMID:7493018
- Ccl2 (C-C motif chemokine ligand 2): Ccl2<tm1Rol>/Ccl2<tm1Rol> PMID:19641038
- ckr (chakragati): ckr/ckr PMID:14709346
- Clcn3 (chloride channel, voltage-sensitive 3): Clcn3<tm1Tjj>/Clcn3<tm1Tjj> PMID:11182090
- Clcn7 (chloride channel, voltage-sensitive 7): Clcn7<tm1.1Lex>/Clcn7<tm1.1Lex> PMID:20448277
- Cm (coloboma deletion region): Cm/+
- Cntn1 (contactin 1): Cntn1<tm1Brns>/Cntn1<tm1Brns> PMID:10595523
- Col25a1 (collagen, type XXV, alpha 1): Col25a1<tm1.1Tiwa>/Col25a1<tm1.1Tiwa> PMID:24453327
- Cplx2 (complexin 2): Cplx2<tm1Bros>/Cplx2<tm1Bros> PMID:12915444
- Dlgap4 (DLG associated protein 4): Dlgap4<Gt(XH723)Byg>/Dlgap4<Gt(XH723)Byg> PMID:30664629
- Dnajc5 (DnaJ heat shock protein family (Hsp40) member C5): Dnajc5<tm1Sud>/Dnajc5<tm1Sud> PMID:15091340
- Dscam (DS cell adhesion molecule): Dscam<2J>/Dscam<2J> PMID:20715164
- Dst (dystonin): Dst<dt-36J>/Dst<dt-36J>; Dst<dt-J>/Dst<dt-J> PMID:16087202; Dst<dt-38J>/Dst<dt-38J>; 3 more
- Elp1 (elongator complex protein 1): Elp1<tm1.2Id>/Elp1<tm1.2Id> PMID:22922231; Elp1<tm1.1Id>/Elp1<tm1.2Id> PMID:22922231
- Enpp1 (ectonucleotide pyrophosphatase/phosphodiesterase 1): Enpp1<asj-2J>/Enpp1<asj-2J> PMID:25479107
- Fgf14 (fibroblast growth factor 14): Fgf14<tm1Dor>/Fgf14<tm1Dor> PMID:12123606
- Flnb (filamin, beta): Flnb<Gt(BGB085)Byg>/Flnb<Gt(BGB085)Byg> PMID:17360453; Flnb<Gt(XD076)Byg>/Flnb<Gt(XD076)Byg> PMID:17606870
- Fzd4 (frizzled class receptor 4): Fzd4<tm1Nat>/Fzd4<tm1Nat> PMID:11425903
- Gabbr1 (gamma-aminobutyric acid type B receptor subunit 1): Gabbr1<tm1Dgen>/Gabbr1<tm1Dgen>
- Gan (giant axonal neuropathy): Gan<tm1Yany>/Gan<tm1Yany> PMID:16565160
- Gch1 (GTP cyclohydrolase 1): Gch1<em1Ypt>/Gch1<em1Ypt> PMID:30742839
- Glra1 (glycine receptor, alpha 1 subunit): Glra1<spd>/Glra1<spd> PMID:3429842
- Glrb (glycine receptor, beta subunit): Glrb<spa>/Glrb<spa>
- Gnas (GNAS complex locus): Gnas<tm1Lsw>/Gnas<+> PMID:9671744
- Gphn (gephyrin): Gphn<tm1Jrs>/Gphn<tm1Jrs> PMID:9812897
- Grid2 (glutamate receptor, ionotropic, delta 2): Grid2<ho-Nancy>/Grid2<ho-Nancy> PMID:2400906; Grid2<Lc-J>/Grid2<+> PMID:9271665
- Hcn2 (hyperpolarization-activated, cyclic nucleotide-gated K+ 2): Hcn2<ap>/Hcn2<ap> PMID:19150498
- Hcrt (hypocretin): Hcrt<tm1Ywa>/Hcrt<tm1Ywa> PMID:10481909
- Hexb (hexosaminidase B): Hexb<tm1Rlp>/Hexb<tm1Rlp> PMID:14722612
- Hgs (HGF-regulated tyrosine kinase substrate): Hgs<tn>/Hgs<tn>
- hug (hugger): hug/hug
- Ift56 (intraflagellar transport 56): Ift56<hop>/Ift56<hop> PMID:5088020
- Inpp4a (inositol polyphosphate-4-phosphatase, type I): Inpp4a<tm1Tsak>/Inpp4a<tm1Tsak> PMID:20463662
- Ireb2 (iron responsive element binding protein 2): Ireb2<tm1Roua>/Ireb2<tm1Roua> PMID:11175792
- Itgb1 (integrin beta 1 (fibronectin receptor beta)): Itgb1<tm2Son>/Itgb1<tm2Son> PMID:12620989
- Kcna1 (potassium voltage-gated channel, shaker-related subfamily, member 1): Kcna1<mceph>/Kcna1<mceph> PMID:17250763; Kcna1<tm1Tem>/Kcna1<tm1Tem> PMID:17250763
- Kcna2 (potassium voltage-gated channel, shaker-related subfamily, member 2): Kcna2<Pgu>/Kcna2<Pgu> PMID:20696761; Kcna2<Pgu>/Kcna2<+> PMID:20696761
- Kcne1 (potassium voltage-gated channel, Isk-related subfamily, member 1): Kcne1<tm1Sfh>/Kcne1<tm1Sfh> PMID:15243133
- Kcnj10 (potassium inwardly-rectifying channel, subfamily J, member 10): Kcnj10<tm1Lst>/Kcnj10<tm1Lst> PMID:11466414
- Large1 (LARGE xylosyl- and glucuronyltransferase 1): Large1<enr-Tg(MbpReg)36Pop>/Large1<enr-Tg(MbpReg)36Pop> PMID:7506762
- Lgi4 (leucine-rich repeat LGI family, member 4): Lgi4<clp>/Lgi4<clp> PMID:16341215
- Lrig2 (leucine-rich repeats and immunoglobulin-like domains 2): Lrig2<tm1.1Hhed>/Lrig2<tm1.1Hhed> PMID:24023893
- Marveld1 (MARVEL (membrane-associating) domain containing 1): Marveld1<tm1.2Liy>/Marveld1<tm1.2Liy> PMID:30250269
- nad: nad/nad PMID:16542671
- Ndufs4 (NADH:ubiquinone oxidoreductase core subunit S4): Ndufs4<tm1.1Rpa>/Ndufs4<tm1.1Rpa> PMID:20534480
- Ngfr (nerve growth factor receptor (TNFR superfamily, member 16)): Ngfr<tm1Gdc>/Ngfr<tm1Gdc> PMID:11559852
- nmf313: nmf313/nmf313
- nmf370: nmf370/nmf370
- Ntf3 (neurotrophin 3): Ntf3<tm1Par>/Ntf3<tm1Par> PMID:7991545; Ntf3<tm1(Bdnf)Tes>/Ntf3<tm1(Bdnf)Tes> PMID:11684666
- nur76: nur76/nur76
- Olig2 (oligodendrocyte transcription factor 2): Olig2<tm1(cre/Esr1*)Htak>/Olig2<tm1(cre/Esr1*)Htak> PMID:12121626
- Otog (otogelin): Otog<tm1Prs>/Otog<tm1Prs> PMID:10655058
- Otop1 (otopetrin 1): Otop1<tlt>/Otop1<tlt>; Otop1<ied>/Otop1<ied> PMID:15730345
- pisa: pisa/pisa
- pogo (pogostick): pogo/pogo PMID:11252176
- Prkn (parkin RBR E3 ubiquitin protein ligase): Prkn<tm1Roo>/Prkn<tm1Roo> PMID:17623040
- Pura (purine rich element binding protein A): Pura<tm1Kkh>/Pura<tm1Kkh> PMID:12972605
- Reep1 (receptor accessory protein 1): Reep1<tm1.1Cahb>/Reep1<tm1.1Cahb> PMID:24051375
- Reln (reelin): Reln<rl-tg>/Reln<rl-tg> PMID:7972007
- Runx3 (runt related transcription factor 3): Runx3<tm1Yg>/Runx3<tm1Yg> PMID:12093746
- Ryr1 (ryanodine receptor 1, skeletal muscle): Ryr1<tm1.1Dhm>/Ryr1<tm1.1Dhm> PMID:18003898
- Sbf2 (SET binding factor 2): Sbf2<Gt(RRF511)Byg>/Sbf2<Gt(RRF511)Byg> PMID:18349142
- Scn10a (sodium channel, voltage-gated, type X, alpha): Scn10a<Psm>/Scn10a<Psm> PMID:22087007; Scn10a<Psm>/Scn10a<+> PMID:22087007
- Scn1a (sodium channel, voltage-gated, type I, alpha): Scn1a<tm1Wac>/Scn1a<tm1Wac> PMID:16921370
- Scn8a (sodium channel, voltage-gated, type VIII, alpha): Scn8a<7J>/Scn8a<7J>
- Scube3 (signal peptide, CUB domain, EGF-like 3): Scube3<m1Mhda>/Scube3<m1Mhda> PMID:27815347
- Sema3a (sema domain, immunoglobulin domain (Ig), short basic domain, secreted, (semaphorin) 3A): Sema3a<tm1Mcf>/Sema3a<tm1Mcf> PMID:8849723
- Sil1 (SIL1 nucleotide exchange factor): Sil1<Gt(RST462)Byg>/Sil1<Gt(RST462)Byg> PMID:19801575
- Slc12a5 (solute carrier family 12, member 5): Slc12a5<tm1Dlp>/Slc12a5<tm1Dlp> PMID:12000122
- Slc27a4 (solute carrier family 27 (fatty acid transporter), member 4): Slc27a4<pskn>/Slc27a4<pskn> PMID:23226340
- Slc2a1 (solute carrier family 2 (facilitated glucose transporter), member 1): Slc2a1<Rgsc200>/Slc2a1<+> PMID:31399478
- Slc35c1 (solute carrier family 35, member C1): Slc35c1<tm1Cknr>/Slc35c1<tm1Cknr> PMID:17276979
- Smad3 (SMAD family member 3): Smad3<tm1Par>/Smad3<tm1Par> PMID:9753318
- Smap1 (small ArfGAP 1): Smap1<tm1.1Sata>/Smap1<tm1.1Sata> PMID:23434593
- Sptbn4 (spectrin beta, non-erythrocytic 4): Sptbn4<qv-9J>/Sptbn4<qv-9J>
- Stac3 (SH3 and cysteine rich domain 3): Stac3<tm1a(KOMP)Wtsi>/Stac3<tm1a(KOMP)Wtsi> PMID:23626854
- Suz12 (SUZ12 polycomb repressive complex 2 subunit): Suz12<tm1Xmir>/Suz12<+> PMID:19535498
- Tcof1 (treacle ribosome biogenesis factor 1): Tcof1<tm1Mjd>/Tcof1<+> PMID:15042714
- thd (tilted head): thd<ub>/thd<ub>
- Thpr: Thpr/Thpr<+>
- Tm58: Tm58/?
- tor (tortured): tor/tor
- Trak1 (trafficking protein, kinesin binding 1): Trak1<hyrt>/Trak1<hyrt>
- Trib2 (tribbles pseudokinase 2): Trib2<Tg(Thy1-Trh/APP*)2.1Ingm>/Trib2<Tg(Thy1-Trh/APP*)2.1Ingm> PMID:21900558
- tth: tth/tth
- Ube3a (ubiquitin protein ligase E3A): Ube3a<tm1Alb>/Ube3a<tm1Alb> PMID:9808466; Ube3a<tm1Jwf>/Ube3a<+> PMID:15921919
- Unc5c (unc-5 netrin receptor C): Unc5c<rcm>/Unc5c<rcm> PMID:9550145
- uns (unsteady): uns/uns
- Vamp1 (vesicle-associated membrane protein 1): Vamp1<lew>/Vamp1<lew>; Vamp1<lew>/Vamp1<lew> PMID:17102983
- Vps54 (VPS54 GARP complex subunit): Vps54<wr>/Vps54<wr> PMID:5709840
- Wnt1 (WNT family member 1): Wnt1<sw>/Wnt1<sw>
- Zfyve26 (zinc finger, FYVE domain containing 26): Zfyve26<tm1.1Cahb>/Zfyve26<tm1.1Cahb> PMID:24367272
- Zic5 (zinc finger protein of the cerebellum 5): Zic5<tm1Jaru>/Zic5<tm1Jaru> PMID:15136147

Further genes annotated to more specific terms (166):
Dbf, gnd, Apc, Kl, Fcgr2b, Ccn3, Nsd3, Gamt, Drd2, Kat2a, Cyld, Memo1, Ctnnb1, Tor1a, Mybl1, Slc17a6, Rora, Gena119, Crim1, Lrp4, Eif2ak3, Ugt1a2, Tgfb1, baln3, Pdss2,
Myo7a, Lyz2, Slc7a10, Atp7a, Ebf2, Rgsc73, Elmod1, Dync1h1, Dnaaf4, Herc3, Clp1, Kif1a, Zfp521, Mier1, Lrsam1, Lmod2, Fdxacb1, Opa3, Tfeb, Gorab, Myt1l, Npr3, Mpz, Spns2, Rb1,
Lepr, Gabra1, Cyba, Tk1, Atp8a2, Pex2, Fbn1, Tcf15, Gabra2, Pbx1, Cdh23, Fbxo45, Mirc33, Nptn, Vipr1, Nrxn2, Slc25a12, Mdfic, Fig4, Camsap3, Mta3, Pcdhg, Foxa2, Neurog2, Gal3st1,
Gria2, Hoxa4, Sox10, Cib3, Relb, Ascc2, Aprt, Slc12a6, Sox14, Btd, Chd7, Tpp1, Ccnd2, Stx11, Nrg1, Cc2d1a, Timd6, Kmt2a, Psip1, Mcoln1, Nfkb2, Lmx1a, Chordc1, Nmnat2, Mycbp2,
Ptpn2, Myo5a, Ilk, Parl, Lmna, Fshr, Lamb1, Slc17a7, Araf, Kctd1, Rnd3, baln2, Dcbld2, Slc32a1, Htr2c, Pycr2, Map1b, Il2, Bcs1l, Smurf1, Mecom, Strbp, Slc6a9, Chrng, Dpmy,
Frrs1l, Dnm1, Abcg5, Foxp3, Maoa, Htra2, Phyh, Dnajc11, Clcn1, Meox2, Cdo1, Prf1, Rab27a, Gabrg2, Mrpl3, Drd1, Kif6, Trps1, Ogfod3, cod, Raf1, Kcnn2, Cask, Smpd1, Ush1c,
cl, Kat6a, Egr3, Bdnf, Npr2, Scd1, B4gat1, Mysm1, Grm1, Cntnap1, Htt, Timp3, Mcm2, Nlrp6, Zmpste24, Col5a2
